negative regulation of ceramide biosynthetic process (GO:1900060)
Homo sapiens, miEAA, GO Annotations indirect mature

microRNAs (85):
hsa-miR-1-3p, hsa-miR-100-5p, hsa-miR-106b-5p, hsa-miR-1224-3p, hsa-miR-1229-3p, hsa-miR-124-3p, hsa-miR-125b-5p, hsa-miR-1260a, hsa-miR-1260b, hsa-miR-1275, hsa-miR-1291, hsa-miR-1303, hsa-miR-140-3p, hsa-miR-1470, hsa-miR-155-3p, hsa-miR-17-5p, hsa-miR-188-3p, hsa-miR-193b-5p, hsa-miR-197-3p, hsa-miR-20a-5p, hsa-miR-20b-5p, hsa-miR-3117-5p, hsa-miR-3145-5p, hsa-miR-3156-3p, hsa-miR-320a-3p,
hsa-miR-320b, hsa-miR-320c, hsa-miR-320d, hsa-miR-328-3p, hsa-miR-3663-5p, hsa-miR-3682-5p, hsa-miR-3691-3p, hsa-miR-425-5p, hsa-miR-4271, hsa-miR-4290, hsa-miR-4324, hsa-miR-4423-5p, hsa-miR-4424, hsa-miR-4429, hsa-miR-4446-5p, hsa-miR-4495, hsa-miR-4525, hsa-miR-4653-3p, hsa-miR-4665-5p, hsa-miR-4667-3p, hsa-miR-4700-3p, hsa-miR-4713-3p, hsa-miR-4715-5p, hsa-miR-4716-5p, hsa-miR-4720-3p,
hsa-miR-4723-5p, hsa-miR-4725-3p, hsa-miR-4804-3p, hsa-miR-483-5p, hsa-miR-484, hsa-miR-5010-5p, hsa-miR-506-3p, hsa-miR-508-5p, hsa-miR-519d-3p, hsa-miR-544b, hsa-miR-548c-3p, hsa-miR-5695, hsa-miR-5698, hsa-miR-6131, hsa-miR-625-5p, hsa-miR-637, hsa-miR-6501-5p, hsa-miR-6511a-3p, hsa-miR-6511b-3p, hsa-miR-659-3p, hsa-miR-6771-3p, hsa-miR-6775-3p, hsa-miR-6778-3p, hsa-miR-6780b-5p, hsa-miR-6784-3p,
hsa-miR-6843-3p, hsa-miR-6848-3p, hsa-miR-6851-3p, hsa-miR-6862-3p, hsa-miR-6870-5p, hsa-miR-7111-5p, hsa-miR-744-3p, hsa-miR-9-3p, hsa-miR-93-5p, hsa-miR-99a-5p
